Organism: Gallus gallus
Source: Gene Ontology annotations
Aspect: biological process
Evidence codes: IEA electronic annotation

Genes annotated directly (1):
- SLC22A5 (solute carrier family 22 member 5): involved in, IEA

Further genes annotated to more specific terms (1):
- SLC6A14 (solute carrier family 6 member 14)

GO term: (R)-carnitine transport
The directed movement of a (R)-carnitine into, out of or within a cell, or between cells, by means of some agent such as a transporter or pore.
Identifier: GO:1900749
Synonyms: (3R)-3-hydroxy-4-(trimethylammonio)butanoate transport; L-Carnitine transport
Parent terms: is a carnitine transport
Child terms with annotated genes: (R)-carnitine transmembrane transport (2)
